# GOBP_MODULATION_OF_EXCITATORY_POSTSYNAPTIC_POTENTIAL

Organism: Mus musculus
Source: MSigDB 2026.2.Mm, GO biological process

modulation of excitatory postsynaptic potential

Members (76):
Grin2c, Tmem108, Trpv1, Eif4a3l2, Dbn1, Wnt7a, Dlg4, Grin2b, Grip2, Nrxn1, Shank3, Baiap2, Rims2, Chrna7, Pclo, Nlgn2, Sv2c, Nlgn3, Nlgn4l, Syne1, Cux2, Slc8a2, Nlgn1, Celf4, Grik1,
S1pr2, Ptk2b, Elovl4, Pten, Stx1b, Afdn, Ntrk2, Tbc1d24, Reln, Grin1, Grk2, Lrrk2, Grin2a, Ssh1, Grip1, Erbb4, Prkcz, Ngfr, Drd4, Nsf, Prkar1b, Prkn, Rgs4, Eif4a3, Stx1a,
Gsk3b, Slc8a3, Sv2a, Mtmr2, Sh3gl1, Grm5, Grik2, Cacnb3, Plk2, Shank1, Zmynd8, Dmpk, Adrb2, Gria2, Pnoc, App, Tmem25, Gria1, Cbln1, Eif4a3l1, Igsf11, Grin2d, Rims1, Mapk8ip2, Dvl1,
Neto1

Exact source: GO:0098815
